Organism: Mus musculus
Source: MSigDB 2026.2.Mm, BioCarta pathways

Members (28):
Arhgdib Casp3 Casp6 Casp7 Casp8 Cflar Daxx Dffa Dffb Fadd Faf1 Fas Fasl Jun Lmna Lmnb1 Lmnb2 Map2k4 Map3k1 Map3k7 Mapk8 Pak1 Pak2 Parp1 Prkdc
Ptpn13 Rb1 Sptan1

Gene list: BIOCARTA_FAS_PATHWAY
FAS signaling pathway ( CD95 ). Receptors in the TNF receptor family are associated with the induction of apoptosis, as well as inflammatory signaling. The Fas receptor (CD95) mediates apoptotic signaling by Fas-ligand expressed on the surface of other cells. The Fas-FasL interaction plays an important role in the immune system and lack of this system leads to autoimmunity, indicating that Fas-mediated apoptosis removes self-reactive lymphocytes. Fas signaling is also involved in immune surveillance to remove transformed cells and virus infected cells. Binding of FAS to oligimerized FasL on another cell activates apoptotic signaling through a cytoplasmic domain termed the death domain that interacts with signaling adaptors including FAF, FADD and DAX to activate the caspase proteolytic cascade. Caspase-8 and caspase-10 are first activated, to then cleave and activate downstream caspases, and a variety of cellular substrates that lead to cell death. Caspases cleave nuclear lamins, causing the nucleus to break down and lose its normal structure and another caspase substrate is DFF, inducing cleavage and degradation of the genome. Other caspase substrates are involved in cytoskeletal structure, cell cycle regulation and signaling pathways. Activation of JNK kinase, activation of Jun, and production of ceramide may also play roles in Fas-mediated apoptosis. Activation of fas-mediated apoptosis is opposed by I-FLICE and FAP. Viruses and tumors may escape immune surveillance in part through suppression of fas-mediated apoptosis using similar mechanisms.
